homologous chromosome pairing at meiosis
Mus musculus, Gene Ontology annotations

The meiotic cell cycle process where side by side pairing and physical juxtaposition of homologous chromosomes is created during meiotic prophase. Homologous chromosome pairing begins when the chromosome arms begin to pair from the clustered telomeres and ends when synaptonemal complex or linear element assembly is complete.

Identifier: GO:0007129
Parent terms: is a chromosome organization involved in meiotic cell cycle; part of homologous chromosome segregation
Child terms with annotated genes: synaptonemal complex assembly (27); chiasma assembly (9)
Aspect: biological process
Evidence codes: IBA biological aspect of ancestor; IDA direct assay; IEA electronic annotation; IGI genetic interaction; IMP mutant phenotype; ISO sequence orthology

Genes annotated directly (46):
- Rad21l (RAD21-like (S. pombe)): acts upstream of or within, IMP (occurs in spermatocyte) PMID:21743440
- Bend2 (BEN domain containing 2): acts upstream of or within, IMP PMID:35613276
- Sycp3 (synaptonemal complex protein 3): acts upstream of or within, IMP (occurs in primary oocyte; occurs in germ cell of ovary) PMID:15870106
- Sirt7 (sirtuin 7): involved in, IMP PMID:31256246
- Tex15 (testis expressed gene 15 meiosis and synapsis associated): acts upstream of or within, IMP (occurs in spermatocyte) PMID:18283110 | involved in, IEA
- Zcwpw1 (zinc finger, CW type with PWWP domain 1): acts upstream of or within, IMP (occurs in spermatocyte; happens during meiotic prophase I) PMID:31453335; IMP (occurs in spermatocyte; happens during meiotic prophase I; part of spermatogenesis) PMID:32374261 | involved in, IMP PMID:32352380; IMP PMID:32744506
- Morc2b (microrchidia 2B): involved in, IMP PMID:29329290
- Majin (membrane anchored junction protein): acts upstream of or within, IGI with Terb2 PMID:30718482 | involved in, IMP PMID:26548954; IBA
- Stag3 (STAG3 cohesin complex component): acts upstream of or within, IMP PMID:24797475
- Ccne2 (cyclin E2): acts upstream of or within, IGI with Ccne1 PMID:24586195 | involved in, IEA
- Ccne1 (cyclin E1): acts upstream of or within, IGI with Ccne2 PMID:24586195 | involved in, IEA
- Fbxo47 (F-box protein 47): involved in, IMP PMID:39244596
- Mei4 (meiotic double-stranded break formation protein 4): acts upstream of or within, IMP PMID:20551173 | involved in, IBA
- 4930447C04Rik (RIKEN cDNA 4930447C04 gene): involved in, IMP PMID:27796301; IMP PMID:33508233; IBA; IEA; 1 more
- Spidr (scaffolding protein involved in DNA repair): involved in, IMP PMID:34253720; IMP PMID:36938872
- Mnd1 (meiotic nuclear divisions 1): involved in, IEA; ISO
- Msh5 (mutS homolog 5): acts upstream of or within, IMP PMID:10809667; IMP (occurs in spermatocyte) PMID:15467367; IMP (occurs in oocyte) PMID:15467367
- Terb2 (telomere repeat binding bouquet formation protein 2): acts upstream of or within, IGI with Majin PMID:30718482; IGI with Terb1 PMID:30718482; IMP PMID:30718482 | involved in, IMP PMID:26548954; IBA
- Spata22 (spermatogenesis associated 22): acts upstream of or within, IMP PMID:22011390 | involved in, IEA
- Kash5 (KASH domain containing 5): acts upstream of or within, IMP (occurs in spermatocyte) PMID:24062341 | involved in, IBA
- Fancd2 (Fanconi anemia, complementation group D2): acts upstream of or within, IMP PMID:12893777 | involved in, IBA
- Brip1 (BRCA1 interacting protein C-terminal helicase 1): acts upstream of or within, IMP PMID:26490168
- Dmc1 (DNA meiotic recombinase 1): acts upstream of or within, IMP (occurs in spermatocyte) PMID:17696610 | involved in, IDA PMID:32610038; IMP PMID:37891173; IMP PMID:9660953; IMP PMID:9660954; 2 more
- Spo11 (SPO11 initiator of meiotic double stranded breaks): acts upstream of or within, IMP (occurs in spermatocyte) PMID:18694567; IMP PMID:24589552
- Mre11a (MRE11A homolog A, double strand break repair nuclease): acts upstream of or within, IMP (occurs in spermatocyte) PMID:17291760
- Iho1 (interactor of HORMAD1 1): involved in, IMP PMID:27723721; IBA
- Prdm9 (PR domain containing 9): involved in, IMP PMID:25894966; IMP PMID:29478809
- Skp1 (S-phase kinase-associated protein 1): involved in, IMP PMID:39244596
- Terb1 (telomere repeat binding bouquet formation protein 1): acts upstream of or within, IGI with Terb2 PMID:30718482 | involved in, IMP PMID:24413433; IBA
- Dnmt3c (DNA methyltransferase 3C): acts upstream of or within, IMP PMID:27856912
- Hormad1 (HORMA domain containing 1): acts upstream of or within, IMP (occurs in spermatocyte) PMID:22530760; IMP (occurs in oocyte) PMID:22530760
- Tex19.1 (testis expressed gene 19.1): acts upstream of or within, IMP (occurs in spermatocyte) PMID:18802469; IMP (occurs in spermatocyte) PMID:21103378
- Msh4 (mutS homolog 4): acts upstream of or within, IMP PMID:10809667; IMP (occurs in spermatocyte) PMID:15467367; IMP (occurs in oocyte) PMID:15467367
- Rnf212b (ring finger protein 212B): involved in, IDA PMID:38865271; IBA
- Wapl (WAPL cohesin release factor): acts upstream of or within, IMP (occurs in oocyte) PMID:32284991; IMP (occurs in oocyte) PMID:32328639
- Ndc1 (NDC1 transmembrane nucleoporin): acts upstream of or within, IMP (occurs in spermatocyte) PMID:24045954
- Mlh1 (mutL homolog 1): acts upstream of or within, IMP (occurs in spermatocyte) PMID:8674118
- Meiob (meiosis specific with OB domains): involved in, IMP PMID:24068956; IMP PMID:24240703
- Psmc3ip (proteasome (prosome, macropain) 26S subunit, ATPase 3, interacting protein): involved in, IBA; IEA; ISO
- Mael (maelstrom spermatogenic transposon silencer): acts upstream of or within, IMP PMID:18694567; IMP (occurs in spermatocyte) PMID:18694567
- Sun1 (Sad1 and UNC84 domain containing 1): acts upstream of or within, IMP PMID:24589552
- Sycp1 (synaptonemal complex protein 1): involved in, IMP PMID:15937223
- Ankrd31 (ankyrin repeat domain 31): involved in, IMP PMID:31000436; IMP PMID:31003867
- Gcna (germ cell nuclear acidic protein): acts upstream of or within, IMP PMID:31839538
- Rec8 (REC8 meiotic recombination protein): acts upstream of or within, IMP (occurs in spermatocyte) PMID:17696610
- Rnf212 (ring finger protein 212): involved in, IBA

Further genes annotated to more specific terms (20):
1700028K03Rik, Ago4, Bag6, Ccnb1ip1, Cpeb1, Ehmt2, Hormad2, Mcmdc2, Meioc, Mlh3, Shoc1, Syce1, Syce1l, Syce2, Syce3, Syde1, Tex11, Tex12, Trip13, Ube2b
